pde4
Homo sapiens, Harmonizome dataset GeneRIF Biological Term Annotations

Set type: biological term
Association: gene-biological term associations from literature-supported statements describing functions of genes
Measurement: association by literature curation

Genes (16):
- GRK2 (G protein-coupled receptor kinase 2)
- PDE4D (phosphodiesterase 4D)
- PDE7A (phosphodiesterase 7A)
- PDE4B (phosphodiesterase 4B)
- ADCY2 (adenylate cyclase 2)
- PDE4A (phosphodiesterase 4A)
- PDE3A (phosphodiesterase 3A)
- RHEB (Ras homolog, mTORC1 binding)
- MTOR (mechanistic target of rapamycin kinase)
- PAFAH1B1 (platelet activating factor acetylhydrolase 1b regulatory subunit 1)
- RAP1GDS1 (Rap1 GTPase-GDP dissociation stimulator 1)
- HTR4 (5-hydroxytryptamine receptor 4)
- AKAP5 (A-kinase anchoring protein 5)
- RAPGEF3 (Rap guanine nucleotide exchange factor 3)
- VEGFA (vascular endothelial growth factor A)
- PDE3B (phosphodiesterase 3B)
